Organism: Homo sapiens
Source: Human Phenotype Ontology gene annotations

Genes with this phenotype in their diseases (1):
- KIF22 (kinesin family member 22): spondyloepimetaphyseal dysplasia with multiple dislocations (OMIM:603546)

Phenotype: Slender proximal phalanx of finger
Reduced diameter of the proximal phalanx of finger.
Identifier: HP:0012297
Synonyms: Slender innermost bone of finger
Parent terms: is a Abnormal proximal phalanx morphology of the hand
